Organism: Mus musculus
Source: Rat Genome Database disease ontology annotations
Evidence codes: IAGP association of genotype and phenotype; ISO sequence orthology

Genes annotated directly (1):
- Dnaaf5 (dynein, axonemal assembly factor 5): IAGP from MouseDO; ISO from OMIM; ISO from ClinVar PMID:17576681

Disease: primary ciliary dyskinesia 18
A primary ciliary dyskinesia that is characterized by autosomal recessive inheritance with outer and inner dynein arm defect, early infantile onset of recurrent sinopulmonary infections, male infertility, and variable occurence of situs inversus and has material basis in homozygous mutation in the HEATR2 gene on chromosome 7p22.
Identifier: DOID:0110604
Synonyms: CILD18; DNAAF5-RELATED CONDITION; primary ciliary dyskinesia 18 with or without situs inversus
Parent terms: is a primary ciliary dyskinesia
